Organism: Homo sapiens
Source: GenCC gene-disease validity submissions

Genes (1):
- TMEM63C (transmembrane protein 63C): limited (autosomal recessive, Ambry Genetics); strong (autosomal recessive, PanelApp Australia) PMID:35718349; moderate (autosomal recessive, G2P) PMID:35718349; supportive (autosomal recessive, Orphanet) PMID:35718349

Disease: spastic paraplegia 87, autosomal recessive
Identifier: MONDO:0031019
